Structure: basal epithelium of dorsal prostate
Species: Mus musculus
Database: Alliance of Genome Resources curated wild-type expression
Identifier: EMAPA:29814
Parent terms: part of dorsal prostatic epithelium
Aspect: anatomical structure

Genes expressed here (21):
- Rspo4 (R-spondin 4): (TS28, RNA in situ)
- Lrp5 (low density lipoprotein receptor-related protein 5): (TS28, RNA in situ)
- Wif1 (Wnt inhibitory factor 1): (TS28, RNA in situ)
- Lef1 (lymphoid enhancer binding factor 1): (TS28, RNA in situ)
- Wnt6 (WNT family member 6): (TS28, RNA in situ)
- Wnt7b (WNT family member 7B): (TS28, RNA in situ)
- Wnt10b (WNT family member 10B): (TS28, RNA in situ)
- Wnt10a (WNT family member 10A): (TS28, RNA in situ)
- Trp63 (transformation related protein 63): (TS28, immunohistochemistry) PMID:21624358
- Rspo1 (R-spondin 1): (TS28, RNA in situ)
- Nkx3-1 (NK3 homeobox 1): (TS28, RNA in situ)
- Kdm1a (lysine (K)-specific demethylase 1A): (TS28, RNA in situ)
- Axin2 (axin 2): (TS28, RNA in situ)
- Wnt3a (WNT family member 3A): (TS28, RNA in situ)
- Cdh1 (cadherin 1): (TS28, RNA in situ)
- Cd24a (CD24a antigen): (TS28, RNA in situ)
- Dnmt3b (DNA methyltransferase 3B): (TS28, RNA in situ)
- Wnt4 (WNT family member 4): (TS28, RNA in situ)
- Dnmt1 (DNA methyltransferase 1): (TS28, RNA in situ)
- Krt14 (keratin 14): (TS28, immunohistochemistry) PMID:21624358
- Sprr1a (small proline-rich protein 1A): (TS28, RNA in situ)
